Dysferlinopathy
Homo sapiens, Enrichr library Rare Diseases AutoRIF Gene Lists

Set type: genes associated with a disease
Resource: https://amp.pharm.mssm.edu/geneshot/

Genes (84):
DYSF, NEDD4L, DMPK, CD55, FKRP, LMNA, DCN, MSTN, BNIP3, BIN1, NOS1, OTOF, DAG1, TOR1A, RYR2, MYOF, TRPV2, AHNAK2, HMOX1, C2, AQP1, GNE, LAMA2, RIGI, DAP,
FKTN, TGFB1, KIT, HBM, CD14, CCL2, AQP4, CTHRC1, ACVR2B, FER, MAG, CXCL10, NUCLEOLIN, MMD2, EEA1, POMGNT2, ANO5, DMD, ACADVL, BCL2, SMPD1, XBP1, AHNAK, ANXA6, SLMAP,
THBS1, CAV3, PAX7, GAL, RYR3, STAR, S100A10, UBC, CCL11, RAN, CAPN2, APOE, FES, RELA, TIA1, GPT, C3, ANXA2, FBXO32, OXR1, LARS1, NDUFB1, CRPPA, MYD88, CD4,
SMAD3, TIMP1, CAPN3, BGN, REN, RYR1, DDIT3, HSPA8, BAX
